Organism: Homo sapiens
Source: Harmonizome dataset CTD Gene-Disease Associations (part 2 of 2)
Set type: disease
Association: gene-disease associations by manual literature curation
Measurement: association by literature curation

Genes, continued:
HNRNPAB, NECTIN3, HNRNPR, RPS20, SLC6A12, FOXP2, HHIP, SDHB, PGM3, FXYD3, FLOT1, NUDT4, TEF, KITLG, ARHGEF3, SRSF7, PIGR, MAG, MEX3B, GABARAPL1, ITPR2, CYP39A1, THBS4, CGB3, ITGA6,
ATRX, DMD, KPNA2, PRC1, DHRS3, KIF23, ACOT1, SFPQ, INS, CFD, DBI, ACP5, FKBP4, SOS1, FKBP1B, KCTD12, HOPX, SLC12A4, EEF1D, UBE2L3, DHX9, WDHD1, B4GALT1, TANK, PSEN2,
DNAJA4, COX17, CCT7, CABLES1, HMGCL, ADHFE1, ADAMTS5, PSMA6, IFITM2, ESM1, PRKCI, TLR1, RPL22, POLR3D, UGT8, SNAPC3, NUP160, EPN3, TTF1, IRX2, ATOH8, MDH1B, NMNAT3, NUDT18, GTPBP3,
KMT2B, ZNF207, MTMR9, TLCD3A, ATP6V1G1, NFASC, SST, FAM53B, CCNF, SLC44A3, SERPINA11, PLCXD2, ERRFI1, MSH6, ACYP2, RRM1, LITAF, IFIT1, MYB, FUBP1, CCNH, MEST, MPO, FTCD, SLC25A3,
SON, ESCO2, SUCLG2, AEN, PLA2G12A, CMPK2, WWTR1, TYRP1, P4HA2, PZP, SPINK1, AJUBA, ALDH4A1, CDC7, CCR5, TFAP2C, DHODH, PFKFB1, RIDA, EEF1A2, BSCL2, GLB1, APOH, LSR, NOP56,
UBE2N, PTGFR, NUDT7, RRAS, LIMA1, DDT, FGL1, ENPP3, SYNJ2, GAS7, MSX2, SACS, RPL17, DTYMK, ORC1, PPM1B, TSPAN8, POLR2L, ALMS1, FBP1, FBXO32, KLHL27, DDX4, ACVR1B, GAL,
FBXL7, EIF2AK1, LIPC, EPB41L1, DENND2C, SSBP4, DLX1, C11orf96, UBL7, RAB39B, UBAP2L, SLC35E3, FAM89A, NUDT16L1, NAA10, LUC7L2, VEPH1, MED20, CYB5R2, TANC2, WSCD1, OVOL1, ESRP2, DLK2, LRRC1,
SPAG1, RASSF6, TRHDE, LRRCC1, DMKN, ABHD15, PIM2, ZIC2, BCL6, PFKFB3, GRIA1, NME1, TACR1, ALDH7A1, TMEM37, DDX5, FLNC, EIF2S2, KLKB1, HEPH, COX7C, RPS15, PPP1CB, SKIL, VAV3,
SIAH2, EFHD1, GRINA, NOG, KCNK1, GULP1, PDCD5, TCF3, UBE2B, PLP2, TJP2, SDCBP, LMO7, HES6, SRSF3, CD48, PNPLA3, SEPHS2, TYROBP, SLC22A2, IL18, UHRF1, FADS1, PECAM1, ARC,
FABP1, VMP1, PLOD3, PPAT, USP14, ADAM8, UBE2L6, RECK, DFFB, ATP5PD, MMD, GLRA1, SET, PTGER4, UCP1, PSMC1, NME4, NFE2L1, FYN, MEOX2, TACSTD2, IQGAP2, ALDH9A1, TOP1, BDKRB2,
RPN2, NSD2, BCL2L11, SLC6A13, ABHD2, TERF1, STX3, DUSP26, VAPA, DDX52, NELFA, PROM2, A1BG, NOL6, RPL29, VGLL3, CASQ2, TCERG1, COL9A2, SNRNP200, HELQ, ISL1, NEGR1, ANKRD33B, SWAP70,
ONECUT2, HOXD10, PAIP2, OGFOD1, KMT5A, ATAD3A, CTPS1, HAUS7, PAX2, ADTRP, BICC1, RTKN2, HYI, RAB11FIP3, KCNG1, SCN7A, PPM1J, TMEM40, DNAAF1, HPRT1, ACSL1, TAT, ADRB3, CAPN2, C1S,
PDIA6, CRH, CDC34, PNOC, RBBP8, CCS, EMP2, TRAF4, CACYBP, FBLN2, CBLB, TCF7L2, IMPA2, RANBP1, HSDL2, SLC18A2, ADRA2A, CD68, GSTM5, ATP7B, ABCG1, PSMB6, MAPKAPK5, SERPINA6, RPS27,
ALDH3B1, UBE2D1, DNM1L, MTHFD1, RPL10, GSDME, SERPINB9, RIPK2, RASGRP1, HNRNPU, GARS1, KLHL2, TM7SF2, CNPY2, ALDH18A1, DHPS, KCNC1, MAPK13, NLRP12, MAP2K5, TSHZ3, LGALS8, BMP1, CA12, GLI2,
GDF3, FASLG, TAF12, SLC36A1, PHAX, SAP30, UBAC1, ERCC8, HOOK1, S100A16, MED30, TFCP2, SLFN5, RAC3, GNPNAT1, PRTG, SH3BGRL2, EPM2AIP1, FIG4, PACSIN3, BRMS1, TBC1D2, RASD2, BCHE, PPP1R1B,
PTK2B, MGST1, MCL1, COL6A2, ABHD4, IL17A, STEAP4, CBL, ZEB2, KIT, HSPB6, ITPR3, THBD, CKS2, ACO1, SPRR1A, SOX11, DDIT4L, SOCS2, PTH1R, CALM1, MUC13, FRAT1, KRT14, ACAA1,
STRN, TCEAL1, NDUFS1, SIN3A, HAP1, GZMB, PRKAR2B, MPHOSPH9, RIPK1, KYAT3, TRMT112, ENTPD4, SCFD2, LAPTM4B, AQP7, EPDR1, IGSF11, COL22A1, TMEM86A, OGA, POLG, CHRDL1, MAP4K5, MAP3K7, PGGT1B,
YME1L1, CRIP2, TCIM, CSNK1D, TPM2, PER3, USP53, CMBL, DCUN1D1, SCAPER, N4BP2, CDH7, PTMS, CARS1, ERBB4, CIAPIN1, CDK7, EID3, PRR15, PELI2, BCCIP, TRIM45, CALN1, ZMAT4, SLC4A11,
CSGALNACT2, EEFSEC, SOX1, IRGQ, PHGDH, HP, C1orf226, KLF10, MCM3, HTR2C, S100B, PMP22, CSF1, CDA, CALM2, SMPD1, CRISPLD2, PLA1A, HSD17B6, PFKM, GRK5, OTC, ELL2, CHPT1, PBX1,
ETFB, TIMELESS, LASP1, ELAVL1, IFNGR2, NEDD4, GM2A, CD38, SLC22A3, MYD88, NPM1, AP1M1, HOXA13, BHLHA15, MARS2, CCL26, UGGT2, CAB39L, TMEM123, FBXO2, TEX261, OGFR, UNC5C, KLHL13, CHST11,
NEDD1, COMMD10, POLR3B, TAGLN3, CERS5, TMCC3, ACVR2A, TSPAN33, LPAR6, LDLRAD4, ZC3H8, SLC66A1, KCTD1, DHTKD1, TXNDC17, ANKRD44, TP53INP2, HES2, ARSG, TMEM63A, AP1M2, CLSTN2, GFRA3, CADPS, COX6B2,
MTMR6, DMXL2, IDE, DOK2, ASB9, SORBS1, PCSK4, STOM, HNMT, TG, CXADR, CAV2, ALDH1L1, ANKRD37, IL10RA, KAT2B, SLC39A10, TTC3, ATF1, CCT3, DLAT, BCAR3, SOX7, BCL10, HEY1,
SLC5A5, BRCA2, NR3C2, DPP4, CNR1, ATP5F1B, DCK, GRB14, IL1RAP, FZD2, RRAS2, MRE11, CCL1, MAP3K6, LSP1, RBPMS, RPS27L, DNAJA1, PIK3CA, PIM1, HARS1, WDR18, SMIM14, NRARP, EIF3I,
POLI, ARHGEF1, SLC22A17, PTPN18, ADAM15, RSRC1, LHX8, SYNPO2, ZFTRAF1, KAZALD1, UBL3, CLIC6, MRM3, CGGBP1, ATL1, MFNG, ZFYVE16, EXOC3, NDUFA9, MYOM1, CLDN6, LRP11, CEMIP2, MOB3B, PRR16,
PPM1H, PCDH17, SRD5A1, TP53I3, NBN, RAD51C, ENDOG, MT1F, GPAT3, ESD, MRC1, BSG, RYR1, SLC25A10, HNRNPH1, PALLD, ZCWPW1, NPIPB3, DDC, UPK2, HLA-A, DZIP1L, XKRX, CCDC198, ARSD,
JCAD, ZNF316, OGFOD2, STOML1, SCGN, ZNF608, ELFN1, LRP2, SIRPA, AARSD1, CAST, PRDX4, CNN1, CNN3, LRRC57, PPP1R10, H3-4, TP53INP1, LAMC1, VTN, GBE1, PTPRD, SORL1, BLM, KRAS,
MBTD1, NMNAT1, BEX4, EPB41L3, GAS2L1, NAPEPLD, DNAJC15, ZP3, TULP3, CD109, CELA1, UNC45B, SNX6, LRRC8C, ELOA, BATF3, VPS13D, OSR1, ATP10D, RICTOR, SLC22A23, MAGOH, SEC11C, MMP17, DDX50,
GNB4, FOXG1, IRX1, QTMAN, NT5C2, CEPT1, LEPR, CEP68, NECAB1, SOX6, ENPP5, CGNL1, CNMD, RAB3C, SHROOM3, ACLY, HOXA1, ERCC5, C9, PDK2, PCSK5, FLNA, LOXL2, NOCT, SPON2,
PDLIM7, GFRA1, GAS1, PSME1, DIABLO, NEFL, CYP11B2, PSMB2, SAA3P, FOXA1, CYB5B, CDCA5, AS3MT, ATP8B1, CSRP3, CYP2S1, PTBP2, MAPK8IP3, ITPA, DET1, CDC42EP5, ZFP91, TMEM184C, KCNMB4, MAPRE3,
RBM15, HLA-DRA, RIN3, SREK1, TMEM33, LIN7B, APBB1IP, SERINC5, ZNRF1, LRATD2, CLCA2, LHX6, NDUFB4, STEAP2, KDM5A, CHD9, PRPF40A, LRPPRC, AIF1L, SPSB4, SPOCK1, AKAP5, SPAG4, ARHGAP17, ARHGAP10,
SH3BP2, NAT8B, YPEL3, RIPOR2, HNF4A, PMAIP1, AIF1, PPIF, CHKA, CDH11, PAFAH1B1, HSD17B10, KIF15, SRSF2, E2F2, NSDHL, MTF1, NCOA1, BECN1, GAD1, BHLHE40, ROPN1, FKBP11, ORM1, AKR7A2,
IGFALS, CCL22, H1-0, POLD1, KIFC1, GLO1, IGFBP7, MELK, GAD2, PDE4DIP, SOX17, P2RY2, COMMD9, IARS1, KCNA2, ASXL1, HOXA2, EMILIN1, SNX11, ADAMTS17, LILRB4, CCL3, PLEK, MTF2, TNNC2,
GHITM, MCCC1, MLYCD, PLCD3, SDCCAG8, PLCL1, MXRA7, NEDD8, CLEC4D, AP3M2, IRAG2, TCEA2, PEG10, RORB, ZKSCAN1, SLC66A2, SPIN4, RAVER2, MFAP3L, RTN4IP1, CYP2U1, CCDC68, MREG, QKI, TRIM14,
INHBC, GGCX, MIB1, C1QTNF5, TLCD4, RGS20, PAFAH2, ZMYM3, CCNL2, HEYL, YIPF6, TRAK1, CNKSR3, STK38L, TAFA4, PDE8A, EPHB3, HIC1, SLC43A3, SOWAHB, ANKRD17, LYNX1, STRIP2, AIG1, RANBP2,
TGIF2, ITGA4, NFATC1, TNFRSF21, NCAPH, NQO2, CA3, NTRK1, CHRM2, LSS, NR1H3, PDXK, KCNN4, PRSS8, GTSE1, FOXP1, PSMA1, COQ8A, RBBP4, DAPP1, KDSR, SOBP, PIAS2, TCEAL8, SFXN3,
MED13, PCBD1, RPS18, KIFAP3, PHF14, BCL11B, CPEB1, BEX1, MPC2, RPS26, OAZ2, ITM2C, LHFPL2, OTUD7B, BRD3, GAB2, VIL1, HLA-E, ASAH2, HNRNPH3, NUMB, PRKX, STEAP3, RNF34, B3GNT5,
GNG12, ASB13, UNC13B, RAB12, RCBTB2, RCL1, BABAM2, DNER, RNF213, RAB15, LYSMD2, MEOX1, TRIP12, SMC6, PCMTD1, GPCPD1, EFNB3, HSD17B3, FKBP1A, CDCA2, PROCR, CKAP2, CCR7, FDPS, EIF2S1,
CLK1, WARS1, NUF2, POLB, CD63, RPLP2, ANLN, BCO2, PSMB8, FKBP14, NACA, TRAK2, AVIL, SFRP2, ME2, DDX39B, MT1E, GIT2, STX6, GRIA2, WIPI1, SRSF1, ST3GAL2, PLEK2, HIP1R,
ELOVL5, WNT10A, RFFL, FBXL20, NRIP3, OS9, CD99L2, METRN, PDCL3, SLC30A10, AKTIP, RCC2, SLC25A23, IL18R1, CDK14, SH3BGRL3, USF2, RAB10, NUAK1, NPHP4, CERT1, MTMR4, DEPDC1, NAA38, LRR1,
PHLDB2, DSTN, UBAC2, CCL11, MAP1LC3B, A2M, B4GALT3, MORN4, ERMAP, SYTL3, LRRC2, TRIM7, TLL2, GXYLT2, FOXO6, CROCC, LACC1, SORCS1, BAHCC1, C1QL1, PSMB1, SULF2, CRABP2, DFFA, DHRS4,
PSRC1, STC1, SLC6A9, HHEX, PTPRF, MAL, RHOB, FMO1, RPL4, NUAK2, AGXT2, AMOTL2, STT3A, GNG2, WNT2B, TRIM25, IPO5, PPP1R15B, CRLF1, ANXA11, PLCB3, TIMM13, TCOF1, GBX2, MIR22HG,
GFM1, GLTP, PVR, CLSPN, BCO1, SERPINA3, RSAD2, IMPACT, PITPNA, KPNA1, SNN, MXD4, ABCD3, TMEM45B, KIF18B, TSC2, SP4, LONRF3, ACIN1, RAP2B, TPST1, SNRPA1, QPRT, HDHD3, GNAI2,
PTPRC, PDE9A, OXR1, SAA4, FMO5, JADE1, PLTP, GLIPR2, RDH10, OSMR, EFNB2, TINAGL1, GCA, ITGB2, MMP14, BGLAP, ALOX15, CKS1B, ADAM17, TGM1, SERPINF1, GNAI1, NECTIN1, HMGCS2, FOSB,
CCT8, PGD, SGPL1, CYP2C18, WAS, NR4A1, SLC25A15, GTF2B, GAS2L3, SOSTDC1, GNG7, HSPB3, TCF21, FZD8, SNX16, CEP57, RUVBL2, GFI1, GABRA5, MOCS1, HEATR1, MBNL3, MAX, MYH14, NAIP,
COPE, SPATA20, SEMA4D, OTUD1, YPEL1, PDSS1, TESC, PLLP, ADSS1, CLIC5, PRPF8, TMEM45A, CDR2, LFNG, H2BC12, TOMM70, FASTKD4, SUV39H1, HECA, DEPTOR, RERG, CDS2, SLC48A1, ANO1, GSTZ1,
HTATIP2, SLC6A6, HTRA1, SDF2, GET4, DBH, SPAG6, FGFR2, TDH, SVOP, PNP, SMPD4, HIPK2, GRK4, NHERF1, KRT17, FUZ, STAU1, VIP, TRIP13, UBE2E3, MGAT4A, HHATL, UBOX5, MICU3,
HECTD4, TPRKB, NKX3-2, NAT2, NFATC2, SULT2A1, ABI1, IRGM, NAV3, SLC27A3, NIPSNAP1, POLH, PPP5C, SDC3, RBM33, GALR2, PLSCR4, NAA15, CA8, BOP1, IRF5, BBS4, SEM1, SAMD4A, CITED4,
AGPS, DAAM1, ANP32B, AUTS2, HIF3A, TRERF1, BLVRA, GALNT7, EPSTI1, PABPN1, CENPH, DOCK4, CHTF18, CCRL2, TMEM176B, COBL, PCOLCE2, PLEKHO1, MPRIP, PTPRS, ECI2, SUOX, SIRT1, MIR21, HBP1,
ALAS2, MAP2K3, SERPINE2, RUNX1, COMT, ALDH3A2, ALDH1A3, MAFG, LTB, MR1, IGFBP5, GGPS1, DLG5, RPL37, SLC44A4, PNISR, CCL7, TSPAN4, GIPC1, SNRPD1, ANAPC1, FXN, SLC32A1, AQP5, SAMHD1,
EXOSC4, ARMCX3, TLCD1, PIK3R2, CD302, EEF1B2, FARS2, ITIH5, CTPS2, CRY2, MATK, TREM2, HAAO, FAR1, ACP1, MORF4L2, SYVN1, PTPRN2, MSH3, MKLN1, TMEM106B, TMOD1, SEL1L3, RHBDF2, GPRC5B,
CYB5R1, LRP1, ACACB, RTN4, ACOT2, COL6A3, GUCY1A1, LIFR, GPR68, UGT1A3, PHLDA3, LIG1, TMEM128, NECAP1, PTGER3, EDARADD, RCAN1, SPTAN1, YBX1, CD58, SMG5, KCTD2, NMU, WNT3A, COX7A2,
GRHPR, RPL21, GJC1, FOXN3, MTCH2, ACSS1, EEPD1, TBX1, THNSL2, NOL4L, ARIH1, CSPG4, ABCD2, WNT5B, EPS15, WDR86, MYO1D, HCST, DPEP1, TIRAP, CD200, GCDH, MN1, USP28, DDX46,
FOXD1, CSDE1, PARS2, SASH1, MIGA1, DYNLT2, MPDZ, AIMP1, KDM4B, FAIM, EIF1B, SESN3, EMC4, ZNF346, FLI1, SH3BP5L, COLGALT2, NHEJ1, DEGS1, SEMA6A, GZMM, SLC33A2, AFAP1L1, NR2C2AP, SLC10A7,
CORO2B, C1orf21, ATXN7L1, LRP1B, RPS6, ADIPOR2, MAT1A, DAB2, MAT2A, CYB5R3, CENPA, CDC37, ABCE1, PDK3, RASA3, PLCD1, FERMT2, MAPK4, UBFD1, KRT4, PRP4K, GABPB1, CELSR2, GRIK2, WDR26,
RCN2, GMPPB, CORO2A, SLC39A1, PDIA5, SLC12A6, ASRGL1, WNT2, ZFHX3, SCN9A, SPRED1, CCAR1, ZMIZ1, MALT1, SMAD5, ARHGAP22, AHSA1, PYGL, EHD4, SRI, PALM2AKAP2, IFIT3, MBD2, CLIP4, DTX4,
LEF1, SEMA3B, ATP2B1, NTHL1, RLIM, MAP2K1, HSD11B1, ITGAV, CISH, MYH6, DUT, EZH2, ACAT1, ALCAM, GTF2H1, TMED9, EVL, ADCY9, FLRT2, FGR, MSRA, NUP155, REV3L, FGF12, CLCF1,
SERPINF2, ESPN, UQCRFS1, DMGDH, NDUFS5, THPO, GRB7, SLC12A5, BCKDHB, CYP4F2, HAT1, QPCT, SRSF10, SPRED2, BMPER, CHCHD10, KLF7, ROR1, SDHC, UPF3B, CRYAA, SMURF2, DRAM1, EPS8L2, CLOCK,
FOXC1, ADD1, CLDN11, AQP4, IRF2BP1, VAMP7, PNPLA4, PCYOX1L, ISLR2, YWHAZ, RUNX2, MESP1, CYP2W1, BCAP31, SLC10A4, TNFSF11, CFAP184, L1TD1, RRP1, COPS6, NAA25, EPYC, SLC27A6, SMG6, INPP5K,
MACIR, HECTD3, CDH10, MPND, SYNM, RAP1GAP2, SS18L1, EFR3B, CR2, SSPOP, DCDC2, ISM1, TOP3B, PWWP2B, C1QTNF12, SDK1, ASPHD1, PPM1F, TAF1A, CHRNA4, SYP, CANX, POU5F1, TBX3, SLC2A5,
PSMD11, PENK, SNORD104, DCTPP1, CSNK1E, TUBB4B, NDUFS3, E2F5, LTBP4, GCGR, USP15, PCM1, ABTB2, CPM, PIK3C2A, PELO, TAX1BP1, PDLIM3, RBM14, PTER, FARP1, BCKDHA, KIF5B, INPP1, LRP4,
FAM111A, CTCF, AMIGO2, RGS19, KCNK5, TDRD7, AIFM2, WNT11, AGL, FAM162A, CDV3, BRAF, NES, RACGAP1, ACSL3, NRIP1, RAD51AP1, NRF1, PIMREG, RSRC2, BEX3, TUBA1C, CSRNP1, MIR34A, BAG2,
PUS1, NOPCHAP1, PLPP2, GOSR2, AKT3, DCBLD2, TGOLN2, RTKN, GIPC2, CAVIN1, RIN2, ARPP19, ARL4A, MAN2A1, PMM1, CHN2, IER5L, HLA-C, CDC27, IRX5, PITX2, ANK1, CDC45, FUCA1, ELF1,
NNAT, MYO5B, FAM13A, TYMP, AGMO, EVX1, SNHG7, ZFAND2A, SURF2, IGFBP6, ADRB1, MAGEH1, SYNC, MSTO1, RHOV, ZBTB48, LDLRAD3, TBC1D12, DOHH, TRUB2, FRRS1, TNIP2, CRYBA4, TOM1L2, VPS53,
RNLS, HS3ST5, SNRPB2, SMG7, BTBD10, MTCL1, NOVA2, CNGA1, FBXO25, ALPK3, VOPP1, GMIP, SLC25A21, MCPH1, LRSAM1, KIZ, STXBP4, COMMD8, MYCN, GATM, ACAT2, HEXB, ACVR1C, ADA, TOR3A,
GATA4, SELL, TAP2, ADAM19, LIMCH1, F11, ATIC, IL13RA2, MYO1E, TUFT1, TRA2A, H2BC4, NCALD, CLMN, PPIC, MAPKAPK3, DACT2, HS3ST1, ALDH1L2, PRRX1, AMD1, RBMX, SLC20A2, PRKAB2, PPP1R1A,
CPNE8, RAD18, USP1, JAK2, NPPA, CD74, LAMB2, CYP2J2, RPL32, CAPNS1, PRKAR2A, ADCY6, EPHA1, DNAJB11, ADRM1, SERPINB1, CRABP1, NFKB2, CALCRL, CTNND1, NEUROD1, XPO1, ASGR1, PMVK, IFI6,
TNNI2, KALRN, NAB1, MCF2L, SMPDL3A, KLF12, SLC25A13, IRF8, PRKCQ, BMI1, SRPK2, PPP1R14A, SERINC2, PDE2A, HMMR, NEFM, CST3, PCP4L1, THOC5, POFUT1, ELK1, NSUN5, PYCARD, SLITRK5, GNPDA2,
TRAPPC3, CRISPLD1, NRK, GALC, FTSJ3, MICAL2, RAP1GDS1, PIGH, CCDC12, TAB3, CEP135, THSD7A, RAB35, MIOS, BTBD9, SRA1, HOXD8, ZNRF2, ARHGAP25, DNAI4, ICAM4, IKZF5, TBC1D5, WDR54, RBM6,
LDLRAP1, LRRC8E, GPR180, ASB3, COPS8, CENPT, EPS8L3, ZBTB14, SF3A3, FGFBP3, GPR87, SNCG, BBX, ATG7, BRIP1, POLD4, ABHD5, SLC27A5, DDAH2, LYPLA1, HMGN2, OGN, PLEC, TARS1, MBNL1,
HINT1, RAB4A, COX7B, HEBP2, YAP1, CPEB4, EAF2, CASK, NEXN, PTPRE, WEE1, DIO1, SMAD7, TFAM, ITGB3BP, TDG, CBX3, HPD, RABGGTB, GRK3, CENPK, YARS1, MAP3K14, GPC3, KNTC1,
RANGAP1, NEK6, DBT, NCEH1, LGALS2, RPL15, RAB3D, APC, LEFTY2, SLC35B4, TMCC2, TAFA5, RNF8, DCTN3, IFNB1, DQX1, PCNX1, XRCC1, PLA2G2A, CALCOCO2, HHAT, TRMT2A, PIP4K2C, TXNL4A, REEP2,
GALNT4, MSI1, FREM2, ADAMTS1, ASPHD2, RNPEP, MAGI3, USP45, SCEL, CPEB2, HPGDS, HIRA, VTI1B, ITSN1, ANKRD6, SMAD6, TYRO3, REEP6, LDAF1, HOXB7, PPRC1, PLXNA2, B3GNT7, PFDN2, TRPV2,
SEMA5B, GPR27, LBH, CHGA, YLPM1, GSPT1, ARHGAP8, ARHGAP18, TOE1, SLC41A2, SIM1, BOC, N4BP2L1, STRA6, NEIL3, CNKSR1, SYNE2, FNIP2, ZFP62, ZNF385B, GRIP1, DCAF13, PIEZO2, THSD4, SPNS2,
ETNK1, SARDH, H1-10, DESI1, TBC1D31, PHIP, KIF13B, EIF4E, NPY, CD28, SSR3, CCR6, RAD54L, PLEKHF1, ACADSB, DHRS7, LMAN1, ACOT7, RPS10, OPRM1, SFTPA1, UBA52, DLX2, CD55, NAV2,
TMPO, TFDP2, PYGB, ACTR3, SLC15A2, SLC26A2, OAF, TOPBP1, DRD1, PCDHGA8, SERPINC1, SKP2, DNAJC11, RPA1, KDM6B, EBAG9, RPS8, NCOA4, CD52, RPL5, RABGGTA, CAVIN2, CLEC7A, TRIM29, CLCA1,
RNF5, RDH11, GAS5, L1CAM, SH3KBP1, NFYB, SCRIB, FAHD2A, TMEM130, LTO1, B4GALT7, UTP25, GLMN, ALG12, GGH, PHF5A, GNG11, DCP1A, RABGAP1L, SPRY4, TMEM229B, EIPR1, PTPRG, ARHGAP4, C1QL3,
GRID1, RRS1, AARD, ZCCHC12, MBOAT2, ALYREF, RFXAP, ZRANB1, ATP13A4, TMEM200A, EXPH5, TNPO2, METTL9, BCL2A1, FUOM, KLHDC8A, DCTN5, RNF126, FZD10, MAB21L1, TBC1D17, SNHG8, PURG, SMAGP, GALNT12,
PSTPIP2, DHX35, FBXW2, GDNF, RAB17, SYDE1, LMAN2, TCP11L1, HOXC4, CYP4X1, SLC4A8, KCNN1, KLHDC8B, PWWP3B, SH3D19, RGMA, EPGN, PNMA3, UBE3D, TMEM178A, IL1R2, C8B, TSKU, SCGB1A1, OXCT1,
ALS2, UGP2, CYC1, ADCY5, NID2, PDP1, RNASEH2A, P2RX4, H4C3, DAPK3, CST6, ATP5F1E, APRT, IL10RB, ARRB1, SLC19A2, SNX10, MANF, ATP2A1, DPYSL3, H4C16, GLS2, ARHGEF7, IRF6, PLCE1,
TGFBR1, XRCC6, CREG1, PFN2, HCK, ATP5IF1, LRRFIP1, SCPEP1, GRN, PER2, FGFR3, IDH1, AGTR1, CES1, KLF15, NCAPD2, NBL1, HNRNPA3, BBOX1, PEF1, ADAM9, ITPKB, NABP1, PLA2G10, OLFM1,
SEMA3C, PPP2R2B, IARS2, EIF4B, GOLGB1, ALPG, F2RL2, DCAF12L1, SNAI3, CCDC69, CHST5, DDI2, HLA-F, CAMSAP1, TEX10, KCNT2, IL20RA, SECISBP2L, VPS26A, H2BC10, ARMC1, SH2D5, ATXN7, TFEB, XRN1,
CNTN3, CDKL5, CC2D1B, TRIM8, TTC17, TRMU, KCTD20, ARPC5L, AAMDC, STT3B, PIP4K2B, TBC1D23, LPAR3, GXYLT1, FAM117A, ZNF641, TIMM8A, SLC44A5, RNF2, NUDT19, USP13, HPDL, TMEM11, SGSM2, MAK16,
PRR7, ARMC9, JADE2, COQ5, TMEM65, TMEM68, HOGA1, ARHGAP28, CCDC28A, HLA-DMA, MLKL, MZF1, TMC6, CHD3, SLC5A11, FBXO6, PPM1L, H2AC20, PXDC1, SYT17, SPATA2L, GRAMD1C, CACHD1, ECH1, MMP12,
GNRH1, FANCG, ATP5PO, CTTN, IREB2, MAPK11, ITIH4, PLAAT3, MFAP4, ABCC9, HSD17B11, SKAP2, RAPGEF4, PRKAA1, PERP, CCPG1, MYO5A, SEC61A1, RASA1, IFIH1, RHOU, SP3, CRK, TMT1A, PON3,
GDF10, GZMA, CAPRIN1, ATP2B2, DDX17, UNC5B, HIVEP1, GPSM2, PLEKHF2, MRRF, SLC30A9, CALY, CPA5, KAT5, CXCL9, KATNB1, PLD1, POU2AF1, RABIF, NAP1L2, SASS6, ETV3, RET, SCOC, ESS2,
APOOL, SLAMF9, DOCK1, DCTN6, TUG1, PCDH10, SLC7A9, KDM7A, STAB1, BANK1, PLEKHH2, CYBRD1, SGTA, MFSD6, UBAP2, OTUD5, ERGIC3, CHMP4C, NPEPL1, NTN1, BLTP3B, KLHL8, RAB40C, LRRC41, MORC4,
TTYH2, MYL12B, REEP4, NDFIP1, NUDT21, NLRX1, TMC7, SLC43A2, DCTD, AKR1C4, AGMAT, NAPSA, SERGEF, GAPVD1

Set: Congenital Abnormalities
Link: http://ctdbase.org/detail.go?type=disease&acc=MESH:D000013
